Organism: Pseudomonas putida KT2440
Source: iModulonDB, dataset precise321
Method: independent component analysis of an RNA expression compendium
Expression variance explained: 0.38%

Member genes:
- PP_0613: Amidase family protein [Translation, ribosomal structure and biogenesis]
- PP_0614: putative N-carbamoyl-beta-alanine amidohydrolase/allantoine amidohydrolase 1 [Amino acid transport and metabolism]
- PP_0615: Branched-chain amino acid ABC transporter, ATP-binding protein [Inorganic ion transport and metabolism]
- PP_0616: Branched-chain amino acid ABC transporter, ATP binding protein [Inorganic ion transport and metabolism]
- PP_0617: Branched-chain amino acid ABC transporter, permease protein [Inorganic ion transport and metabolism]
- PP_0618: Branched-chain amino acid ABC transporter, permease protein [Amino acid transport and metabolism]
- PP_0619: Branched-chain amino acid ABC transporter, periplasmic amino acid-binding protein [Amino acid transport and metabolism]
- PP_0620: GntR family transcriptional regulator [Transcription]

iModulon: PP_0615-8 iModulon
Function: Branched amino acid transportation
Category: Amino acid
